Myeloperoxidase (MPO)
Therapeutic Target Database, clinical trial target

Gene: MPO
Synonyms: MPO
Class: Peroxidases
EC number: EC 1.11.2.2
Function: Part of the host defense system of polymorphonuclear leukocytes. It is responsible for microbicidal activity against a wide range of organisms. In the stimulated PMN, MPO catalyzes the production of hypohalous acids, primarily hypochlorous acidin physiologic situations, and other toxic intermediates that greatly enhance PMN microbicidal activity.

Drugs by highest clinical status
Phase 3: E-101 (modulator)
Phase 2/3: Mitiperstat
Phase 2: AZD-3241 (inhibitor)
Phase 1: AZD4831 (modulator)
Discontinued in Phase 1: AZD5904 (inhibitor)
Investigative: INV-311 (inhibitor); 4-aminobenzoic acid hydrazide (inhibitor)
